Organism: Mus musculus (genes given as human orthologs)
Source: Harmonizome dataset Allen Brain Atlas Adult Mouse Brain Tissue Gene Expression Profiles
Set type: tissue
Association: gene-tissue associations by differential expression of gene across tissues
Measurement: gene expression by in situ hybridization

High expression (222):
OR2B11, BTBD16, ZNF726, GNRHR, SLCO4C1, DDX4, GMNC, FFAR3, TRPM1, RWDD3, PPIE, SP1, TBC1D22A, TTN, ZBBX, PSD4, B3GAT3, IRF6, DDX31, ANG, IL10, KNTC1, ODAD2, UGDH, GSTCD,
INSC, OR52B4, SNAPC2, LRRCC1, SV2A, TTPA, HSD17B6, AGXT2, VAMP4, USH2A, PYGM, IKZF4, ABCG8, SPINK1, DSG4, BCL10, ADAM17, GRIN2D, PI15, ABCC8, ANKRD44, PCGF5, GPR20, SERTAD3, KIZ,
NUDT13, IGBP1, KRTAP13-2, SPIN4, RNASEH2B, CLDND2, SUPV3L1, LIMK1, CAPRIN2, CLMB, TUBD1, OR2AG1, CAVIN4, ATP2C1, TMIGD1, H2AJ, POC1B, GTSF1, TNFSF13, RIBC1, H2BC7, PRC1, TRNT1, NPAS1, HTR2C,
CTPS1, PDCD1LG2, BATF3, SLFNL1, PTPN11, GPT2, LEFTY2, LRR1, ST3GAL6, TAAR5, BRI3BP, CFAP141, FEZ2, CHORDC1, PLD5, AJUBA, F2RL2, POPDC2, HCRTR2, TAS2R10, CDHR4, RFX6, TMPRSS3, MDH1, ZNF606,
C2CD4C, POLE, MRGBP, NRIP2, HILPDA, PAX3, CFAP20DC, OTOP3, GCFC2, AGGF1, CREBZF, DNAH6, FXYD3, STAG3, SMAP2, KIF27, IL4I1, CXCL6, MS4A3, CD83, GALNT6, ADAMTS16, MINPP1, SCG5, POFUT1,
GLS2, AIRIM, TRIM8, MTMR2, TINF2, BTN2A2, TNC, AMTN, EPHA8, RFX7, TEKT4, OR1I1, BBOF1, FBXO9, GPR160, DUOX1, SLC51B, ZNF175, MIA2, TLX1, PDIA2, ANO4, MASTL, FBXL17, RLN3,
NEUROG1, TRIM59, LTBP3, TM4SF1, SMCO1, CDC7, AGTRAP, ZNF560, NELL1, NTAQ1, PIK3R6, ADGRV1, ARHGAP19, TUBGCP3, RBM28, SNAPC5, PIERCE1, MPL, NBAS, PREPL, PLEKHA8, MICOS10, CUL9, SEMA3F, RWDD4,
ZSWIM5, SARS2, RGS6, NTN3, RDX, FN3K, KIRREL1, GALNT4, DPY19L2, TBKBP1, PATE2, RBM39, ADAM7, DNAAF19, KANSL1L, PITX2, UGT2A2, METTL15, CDH24, TMEM45B, CSTF2, UPF3B, DHX36, PIGL, OPALIN,
SERPINB9, CDH7, RD3, MKRN1, IL33, TDP2, TMEM263, RBPMS2, FLYWCH1, NCAPD3, SLC15A4, TCERG1, COL16A1, TMEM216, NAGLU, EFCAB7, NSUN4, CCBE1, INIP, PPP2R3A, SLC46A3, PPARA

Low expression (200):
SNTA1, CNTF, PCDH8, LCLAT1, CEP152, FRG1, ATAD2, DMP1, MOB1B, ZNF446, PRSS22, MYH3, ACER1, MTHFD1L, QPCT, OR5I1, ROR1, FOXR1, DPPA2, AQR, SDCBP2, ZSWIM3, IGFBP1, ZDHHC18, MYOZ1,
CLDN10, LVRN, IL16, STX2, PCDHAC1, FDXACB1, C8orf74, MFAP5, IL17F, OTUB2, RSPO2, GMDS, SSC4D, TOR1A, CST9L, BLOC1S3, TSPAN31, FABP6, YIPF7, RNF7, PEX11G, CDH26, FOXO1, STRA6, OR5J2,
LARP1, CEBPE, MYO1E, EPB41L5, HGFAC, ESR2, OAS3, BTG3, KRT31, PRLHR, AK9, TBCK, GSAP, SCAMP4, ZDHHC19, EGFL6, C19orf25, PCDHGA3, TRIM27, OAS2, WFDC9, POLI, RNF139, ZNF672, REM2,
TTR, GUCY2C, BET1L, MYBPC2, TIMD4, CCDC80, AHSG, SPAG16, FBXO48, KBTBD12, C1orf56, RAB23, DNASE2, POP1, STAT4, TDRD3, KIF12, SSMEM1, FAIM, CEP162, CPSF4L, ZDHHC13, S100A9, B3GNT7, PCK2,
KNG1, CISD3, HBP1, INSRR, CREB3L2, CASQ1, OAS1, NEK7, NRXN1, CTDSPL, ABHD2, ADH1C, MTX1, F2, FKBP11, NUAK1, ACTN4, ZNF474, ASB11, XKR7, NSMCE1, RNF20, TAS2R4, PPFIA2, PIBF1,
ZNF770, STX19, EYA2, CYP3A7, PLA2G10, TNIP3, S1PR4, CBR4, THUMPD1, GDF2, GSDMA, ANKLE1, TAS2R13, NIPSNAP3A, LRRK2, MCRS1, CRYGB, RMDN2, HTR3A, SLC35D1, HOXC5, FGF6, TBX4, CD28, CCDC154,
ZBP1, FAM124B, CRTC2, TWSG1, UHRF2, FNDC3B, H2AZ2, CNTD1, ZNF148, MUCL3, ACSS3, SENP1, JMJD8, EIF4EBP1, LTF, RFTN2, ARL15, TMEM237, HIVEP3, DLX4, ZFAND5, SPATA13, CAV2, SERPINB2, SEH1L,
AMACR, VNN1, GATA6, ZBTB44, UBQLN3, NAB2, HSPB2, DHX40, TUSC2, FOSL2, XYLB, ZBTB22, RBMX, WDR86, CFL1, HSD3B1, SELENOK, CPXCR1, TM7SF2, NLRP3, ALPK2, TLR8, OTOL1, GPN2, RMND5B

Gene list: ventral part of JcP
